pantothenate metabolic process
Homo sapiens, Gene Ontology annotations

The chemical reactions and pathways involving pantothenate, the anion of pantothenic acid, the amide of beta-alanine and pantoic acid. It is a B complex vitamin that is a constituent of coenzyme A and is distributed ubiquitously in foods.

Identifier: GO:0015939
Synonyms: pantothenate metabolism; vitamin B5 metabolic process; vitamin B5 metabolism
Parent terms: is a modified amino acid metabolic process; is a monocarboxylic acid metabolic process
Aspect: biological process
Evidence codes: IBA biological aspect of ancestor; IDA direct assay; IMP mutant phenotype; TAS traceable author statement

Genes annotated directly (3):
- VNN2 (vanin 2): involved in, IDA PMID:11491533; TAS; IBA
- VNN1 (vanin 1): involved in, IDA PMID:11491533; IDA PMID:25478849; TAS; IBA
- PANK2 (pantothenate kinase 2): involved in, IMP PMID:22221393

Genes annotated directly: involved in, TAS (4):
- SLC25A16 (solute carrier family 25 member 16)
- PANK4 (pantothenate kinase 4 (inactive))
- AASDHPPT (aminoadipate-semialdehyde dehydrogenase-phosphopantetheinyl transferase)
- SLC25A42 (solute carrier family 25 member 42)
